Disease: choledochal cyst
Species: Drosophila melanogaster
Database: Alliance of Genome Resources disease annotations
Description: A bile duct disease characterized by cystic dilation of one or more extrahepatic or intrahepatic bile ducts.
Identifier: DOID:899
Synonyms: Bile Duct Cyst; bile duct cysts; biliary cyst; Choledochal Cysts; Choledochal Cyst, Type I; Choledochal Cyst, Type II
Parent terms: is a bile duct disease; is a Digestive System Abnormalities; is a Cysts
Child terms with annotated genes: Caroli disease (1)
Evidence codes: IEA electronic annotation

Associated genes (1):
- Mer (Merlin): implicated via orthology, IEA based on nf2b (Dre)

Further genes annotated to more specific terms (1):
Oseg6
